Organism: Homo sapiens
Source: DoRothEA, low-confidence levels D and E
Confidence scale: A (highest, curated) to E (lowest, predicted from motifs or co-expression)

Confidence D, positive mode of regulation (486):
TCERG1 CHD9 MGA GPCPD1 DCAF1 MIR579 DROSHA UGGT1 ALDH1L2 RARS1 BRD9 SNORD92 TARS1 ZCCHC8 SMC4 STIL ATXN2 FUBP1 TPP2 FNBP4 DHX9 PABPC1 CANX ANKLE2 TXNDC5
PUM1 KIF23 AK2 XRCC5 COPS3 KMT2A FHIP2A EIF4B MED14 LIMCH1 CLTCL1 FANCI SETD5 PALLD LUC7L3 SETX BLTP2 HSP90B1 ANKRD17 CPS1 RC3H1 SMG1 CSDE1 HNRNPR PRC1
CDC16 KIF13A HNRNPUL1 TNPO1 XPOT NUP210 PAXBP1 TUBGCP4 AP3M1 NAA25 HELLS ILF3 PRPF31 UQCRC2 AFAP1 UBR4 HNRNPM BAG1 PHC3 EIF3E POLE BAZ1B CLIP1 REV1 TXNRD1
RBM33 MIRLET7F2 RP1 TOPBP1 EZH2 PUM3 FNDC3B BIRC6 LMO7 CCT4 NOL11 AHCTF1 NPLOC4 CTD EIF3D EXOSC10 ARHGEF2 EIF2S3 CAST SREBF2 DDB1 NUP98 MYO1E CDC123 NKTR
XPO1 ACTL6A ARIH2 DDX55 PPP4R3A Y_RNA.177 KDM4A ANTXR1 DNAJA1 RAD21 DDX17 ANLN PKM TPR OGA DEK CHD8 CPLANE1 GPBP1L1 C1QBP DGKD CEP192 MED1 DNMT1 PCNT
GFPT1 HEATR1 ALDH18A1 TAF1 GGA2 SRPK1 SUB1 CDCA2 PATL1 RN7SL168P CKAP5 RRM1 INO80 CAPN7 EP300 LARS1 ZNF831 USP7 CHD4 AP2B1 AGO2 MDM4 AARS1 ARFGEF2 WARS1
SRP68 PRRC2B USP39 NCAPH USP24 TFRC AFG3L2 GTPBP4 ZFC3H1 CHD1 ST13 NFX1 MATR3 PABIR2 STT3A PRKDC Y_RNA.125 GSPT1 GTF2I GEMIN5 ZNF207 NSD2 MIR6889 CNOT1 USP36
SLF1 LUC7L2 ELP1 PAIP1 TCOF1 MCM3AP ARHGEF12 COPA POLHP1 TENT4A SMARCC1 KLHDC4 HNRNPU MED13 NVL SRSF11 PHIP ADSL MCM4 NUSAP1 G3BP1 FLNB RBM39 DNAJC19P6 DDX21
EP400 RFWD3 PRP4K BAZ2A UBE3C SLC38A1 KNTC1 SETDB1 ECT2 CPSF7 TRIO ATG16L1 THUMPD3 CUL4A RBBP4 INTS10 PRPF40A UBA2 RBM25 SNORA58 CDC42BPB TSEN2 RPGR RNF10 ATP13A3
PMM2 CENPF EDRF1 TXNDC11 CELF1 TICRR HERC4 RRP1B PRPF3 NUP85 TRPM7 FANCA MED17 IARS1 EIF3B MCTP2 SF3A3 YARS1 Y_RNA.470 GNL2 ITPR1 NUP107 WAC RIF1 KDM3B
USP9X ELP2 RNU7-1 RBM5 NCBP1 Y_RNA.565 NR2C1 POLA1 POLR1A ZNFX1 PYROXD1 CSE1L USP34 COPB1 EXO1 HLTF MDN1 NCOR1 ACLY NAV2 PIP5K1A RPA1 EFTUD2 MTHFD1 SNORA80A
Y_RNA.498 AC012360.6 KPNB1 ARPC1A PAQR9 UTP6 TRRAP SPTAN1 SMG5 ORC2 IWS1 LIFR PRMT7 RBM26 PAXIP1 NCAPD2 HMGCR FYN HUWE1 CCAR1 UBAP2L MDM2 PRRC2C HECTD1 API5
SNRNP200 DNAJC13 PTCD3 RNU6-1 RPS27AP12 ITGB1 PDCD11 CRTC3 SEC23IP SFSWAP SMCHD1 DHX8 WDR26 NUP160 DDX31 PDS5A SAFB BUB1 ZNF638 GMPS SRCAP TTC17 OGT GTF3C1 ZNF500
SART3 KANSL2 COPB2 GDI2 DCAF8 SF3B3 HDLBP MARS1 SIN3A UTP20 ATR HMGXB4 NCAPD3 RNA5SP294 GART IPO7 WAPL NUP88 ZC3H14 UBP1 CAPRIN1 CCDC150P1 CCT3 ZFR SPTBN1
RBBP7 ARHGAP21 SUZ12 RSRC2 NIPBL CCT2 Y_RNA.680 URB1 XPO6 SNRNP40 NCAPG2 IARS2 Y_RNA.328 WNK1 MCM6 RACGAP1 SUPT20H ZC3H11A SMC3 BUB1B Y_RNA.1 GCN1 SEC16A DHX36 DDX46
MBTD1 BRWD1 XRCC6 EWSR1 UBR5 USP22 CDK5RAP2 RPN2 FXR1 MTRR MASTL HP1BP3 Y_RNA.399 ANP32B NOM1 CDC27 KIF5B SRRM1 PNPT1 YEATS2 NOP58 DYNC1H1 ZC3H7A RAD54L LARP1
UTP18 SSR1 ATP2A2 KDSR DOCK5 BRD8 LRPPRC CDK12 CHD2 POLR1B SAFB2 LARP4B DDX42 EIF3L SUPT6H TFG HSPA9 HEATR5A CEP95 EIF3A LDHB MACF1 NOL8 SEC31A XPO5
COPG1 SUPT16H CTPS1 LAMA1 NUP155 EMC1 LAMA3 EIF5B NSUN2 CCNT1 DSP CEP295 YME1L1 PCID2 POLR3A RN7SL455P ABCC2 MPHOSPH9 MARCHF6 LUC7L DNAJC2 SRP72 SEPTIN2 CLTC MELK
SF3B1 NAT10 POLR2B AZIN1 RIOK1 THOC1 NUP188 HNRNPC U2SURP NEMF RNF213 NUP205 EPRS1 NUP214 ANAPC7 TNRC6A MLH1 KDM5A HSPA4 IQGAP1 LDLR SNRNP48 PARP1 MTHFD1L TOP2A
WDR43 SON GARS1 PCBP2 SND1 YBX3 UBN1 PSIP1 HIF1A TP53BP1 IPO5

Transcription factor: GLYR1 (glyoxylate reductase 1 homolog)
